Organism: Homo sapiens
Source: Harmonizome dataset GAD Gene-Disease Associations
Set type: disease
Association: gene-disease associations curated from genetic association studies
Measurement: genetic association by data aggregation from genome-wide association and other genetic association studies

Genes (13):
- ABAT (4-aminobutyrate aminotransferase)
- ALDH9A1 (aldehyde dehydrogenase 9 family member A1)
- BDNF (brain derived neurotrophic factor)
- GABRA3 (gamma-aminobutyric acid type A receptor subunit alpha3)
- GABRA4 (gamma-aminobutyric acid type A receptor subunit alpha4)
- GABRB2 (gamma-aminobutyric acid type A receptor subunit beta2)
- GABRG3 (gamma-aminobutyric acid type A receptor subunit gamma3)
- GPHN (gephyrin)
- GSK3B (glycogen synthase kinase 3 beta)
- GSTM1 (glutathione S-transferase mu 1)
- GSTP1 (glutathione S-transferase pi 1)
- GSTT1 (glutathione S-transferase theta 1)
- SLC6A11 (solute carrier family 6 member 11)

Set: dyskinesia, drug-induced;
